Machupo mammarenavirus Z protein
Homo sapiens, Enrichr library Virus-Host PPI P-HIPSTer 2020

Set type: human proteins that interact, or are predicted to interact, with a virus or viral protein
Resource: http://phipster.org/

Genes (28):
- ARHGEF4 (Rho guanine nucleotide exchange factor 4)
- ATM (ATM serine/threonine kinase)
- B2M (beta-2-microglobulin)
- BAG3 (BAG cochaperone 3)
- BRCA1 (BRCA1 DNA repair associated)
- CUL1 (cullin 1)
- FN1 (fibronectin 1)
- GRB2 (growth factor receptor bound protein 2)
- RB1 (RB transcriptional corepressor 1)
- RBL1 (RB transcriptional corepressor like 1)
- RBL2 (RB transcriptional corepressor like 2)
- RNF2 (ring finger protein 2)
- SFN (stratifin)
- SMAD3 (SMAD family member 3)
- SMAD7 (SMAD family member 7)
- SRC (SRC proto-oncogene, non-receptor tyrosine kinase)
- STAT1 (signal transducer and activator of transcription 1)
- STAT3 (signal transducer and activator of transcription 3)
- TK1 (thymidine kinase 1)
- TRIM28 (tripartite motif containing 28)
- TSG101 (tumor susceptibility 101)
- VARS1 (valyl-tRNA synthetase 1)
- YWHAB (tyrosine 3-monooxygenase/tryptophan 5-monooxygenase activation protein beta)
- YWHAE (tyrosine 3-monooxygenase/tryptophan 5-monooxygenase activation protein epsilon)
- YWHAG (tyrosine 3-monooxygenase/tryptophan 5-monooxygenase activation protein gamma)
- YWHAH (tyrosine 3-monooxygenase/tryptophan 5-monooxygenase activation protein eta)
- YWHAQ (tyrosine 3-monooxygenase/tryptophan 5-monooxygenase activation protein theta)
- YWHAZ (tyrosine 3-monooxygenase/tryptophan 5-monooxygenase activation protein zeta)
